hlh-13 (Helix-loop-helix protein 13)
Caenorhabditis elegans, TFLink, small- and large-scale evidence

Targets (12):
- atx-2 (Ataxin-2 homolog;Sm domain-containing protein)
- ears-2 (Nondiscriminating glutamyl-tRNA synthetase EARS2, mitochondrial)
- egg-5 (Inactive protein-tyrosine phosphatase egg-5)
- hach-1 (3-hydroxyisobutyryl-CoA hydrolase, mitochondrial)
- mrps-28 (Mitochondrial Ribosomal Protein, Small)
- nmad-1 (DNA N6-methyl adenine demethylase)
- pcrg-1 (Parkin coregulated gene protein homolog)
- sec-15 (Exocyst complex component 6)
- spcs-3 (Signal peptidase complex subunit 3)
- sre-23 (Serpentine Receptor, class E (Epsilon))
- tasp-1 (TASPase homolog)
- wrt-3 (Warthog protein 3)
